# Periodontal Pocket

Organism: Homo sapiens
Source: DisGeNET, all sources
Class: Anatomical Abnormality

Score below 0.1, mostly text-mined (28):
TNF, CFH, IL1B, ADAM8, COX8A, F2RL1, FGF7, FGFR2, GH1, IL1A, IL6, ITGAM, LGALS9, MPO, PF4, PLTP, RASA1, STAT1, WNT5A, NR1I2, PGLYRP1, RGS6, IL22, TREM1, FBLIM1,
SLC52A1, GOPC, UCN2

UMLS: C0031094
